Organism: Mus musculus
Source: RegNetwork

Targets (3):
Ctbp1 Hdac3 Shh

Regulator: Glis2 (GLIS family zinc finger 2)
